microRNA set: RP11-293K19.1
Species: Homo sapiens
Database: miEAA, NPInter mature

microRNAs (1):
- hsa-miR-3064-3p
